Organism: Arabidopsis thaliana
Source: Gene Ontology annotations
Aspect: cellular component
Evidence codes: IBA biological aspect of ancestor; IDA direct assay

Genes annotated directly (10):
- VLN4 (villin 4): colocalizes with, IDA PMID:21275995
- NET3A (Kinase interacting (KIP1-like) family protein): colocalizes with, IDA PMID:22840520
- ADF7: located in, IDA PMID:21632657
- NET1A (Kinase interacting (KIP1-like) family protein): colocalizes with, IDA PMID:22840520
- VLN3 (villin 3): located in, IDA PMID:22209875
- ADF10: located in, IDA PMID:21632657
- EMB1674 (EMBRYO DEFECTIVE protein): colocalizes with, IDA PMID:22840520
- NET4A (Kinase interacting (KIP1-like) family protein): colocalizes with, IDA PMID:22840520
- AT5G11710 (ENTH/VHS family protein): located in, IDA PMID:16905657
- AT1G64500 (Glutaredoxin family protein): located in, IDA PMID:21185188

Genes annotated directly: is active in, IBA (5):
AT2G04750, AT5G48460, AT5G55400, FIM1, FIM5

Further genes annotated to more specific terms (1):
SYP73

GO term: actin filament
A filamentous structure formed of a two-stranded helical polymer of the protein actin and associated proteins. Actin filaments are a major component of the contractile apparatus of skeletal muscle and the microfilaments of the cytoskeleton of eukaryotic cells. The filaments, comprising polymerized globular actin molecules, appear as flexible structures with a diameter of 5-9 nm. They are organized into a variety of linear bundles, two-dimensional networks, and three dimensional gels. In the cytoskeleton they are most highly concentrated in the cortex of the cell just beneath the plasma membrane.
Identifier: GO:0005884
Synonyms: microfilament
Parent terms: is a polymeric cytoskeletal fiber; part of actin cytoskeleton
Child terms with annotated genes: filamentous actin (1)
